Transcription factor: NKX28
Species: Homo sapiens
Database: ChEA3, ARCHS4 co-expression library
Content: the 300 genes whose expression follows the factor's most closely across public RNA-seq samples

Co-expressed genes (300):
DNM1P49, FAM86B3P, OR4N5, PLXNA3, SPANXC, GPC5, MT1H, CHCHD10, SACK1H, ACOT12, LSR, GIPC1, OR51A9P, RPL7P1, RPL8, GAPDHP17, SF3A2, AKT1S1, UBE2S, BCL9L, LMNB2, EIF5A, PXN, NCOR2, SNRPA,
ESRP2, DDX54, MRPS12, TK1, SF3B4, MT1DP, SLC25A10, PKN3, RHOD, AHCY, ZNF598, KRT7, NACC1, RUVBL2, SCRIB, PROSER2, NHSL3, RPUSD1, CDKN2A, MRPL12, PAX9, PPP1R14B, KDELR1, DLX4, ALYREF,
CDH3, H2AX, FBXL19, G6PD, DYNC2I2, JAG2, EPHA2, GDF5, SLC2A4RG, CAPN6, ERF, MRPS26, HSPBP1, PKMYT1, RPS2, HNRNPUL1, IPO4, HMGA1, PRR12, NME2, DHX37, MTCO2P1, CDT1, TRIP6, IER5L,
UBE2M, CEP170B, ZNF503, IRAK1, SAPCD2, ZNF8, ZBTB45P2, LRRC59, CDC42EP1, HDGF, MIF, LAMA5, NOC2L, ITGA3, BOP1, PKP3, ISL2, RPL27, CELSR1, KRT18, DNAAF5, EPS8L2, PES1, PYCR1, CIAO2AP2,
OR11H6, FBRSL1, NPM3, HNRNPAB, PHLDA2, MTND2P5, MRPL4, HSF1, IGBP1P5, MTA1, KRT8P41, TRIM28, SCAF1, TRAP1, HMX1, EEF1A2, ACTN4, PPDPF, TRIP13, TRAF7, STIP1, ENDOG, PHB1, PRPF19, DVL1,
ZNF703, MRPS2, U2AF2, VARS1, TKT, PHB2, SENP3, SREBF1, PAK4, NELFB, ADRM1, PKM, AP1S1, HOXD11, MAZ, POLD2, KRT19, EIF4G1, ZNF768, HSPB1, C1QBP, RBM42, CENPB, XAGE1B, CLUH,
B4GALT2, ADAM15, RARG, TUBB4B, ATAD3A, RPS17, TBX1, PPP1R13L, RAC3, ANXA8, CCT7, UBALD1, NAA10, PTMS, SLC39A1, PPARGC1B, FOXC1, RAI1, KLK15, CCDC124, CDC20, CYC1, AJUBA, RAD23B, RAB25,
RPS10, DNPH1, SRM, PTPRU, NR2F6, GJB3, SIGMAR1, MRPS34, MRPL38, NCLN, FKBP4, RPL12, CDK16, JPT2, WDR5, PPP1R26, PSMD3, SLC1A5, EPHB4, CHERP, PRRC2A, IRF2BP1, KRT8, WWC1, CCHCR1,
HOXC4, PTPN23, NTSR1, SNRPD3, NKX2-1, SNRPB, PA2G4, ENTREP3, MTND1P17, SCML2P2, SLC4A2, RPL18, SLC7A5, PLCD3, EDF1, GPRC5A, LRP5, PITX1, SEMA4B, PPP1R26P2, RECQL4, CAPN1, PRMT1, FOSL1, PTCH1,
KRTAP2-3, HOXD13, FKBP1B, HES4, ARHGAP39, MT1F, MYBBP1A, UBQLN4, ITPR3, ZNF787, EMD, BAIAP2L1, FIBCD1, ST6GALNAC2P1, IFRD2, INTS1, NHERF2, SSRP1, SHLD2P1, CRABP2, DRAP1, RAB1B, AURKAIP1, FNDC10, SLC27A4,
PPP1R26P4, SLC25A1, HCFC1, TTLL12, SSH3, TUFM, HOXB6, MLF2, FOXM1, PGAM5, LSM4, PLK1, ITGB4, NIBAN2, ZMYND19, CCT3, PSMD8, MST1R, EVPL, ZNF512B, INCENP, ARHGDIA, BTF3, MROH6, GRWD1,
S100A10, XAGE1A, KLK6, HOXC11, ADM2, RPS15, SPR, SLX9, TCOF1, KRT80, NXPH4, LRRC61, TROAP, ANXA8L1, TNRC18P3, AHSA1, LGALS3BP, RAB35, ERRFI1, THOP1, IQGAP3, SLC52A2, PVR, GJD3, MCRS1
